Organism: Dictyostelium discoideum
Source: Gene Ontology annotations
Aspect: biological process
Evidence codes: IGI genetic interaction

Genes annotated directly (8):
- adprt1A (NAD+ ADP-ribosyltransferase): acts upstream of or within, IGI with adprt3 PMID:24129923; IGI with adprt3, DDB_G0289141, DDB_G0286613, adprt1B PMID:24129923; IGI with DDB_G0289141 PMID:24129923; IGI with DDB_G0286613 PMID:24129923; 5 more
- adprt1B (NAD+ ADP-ribosyltransferase): acts upstream of or within, IGI with adprt3, DDB_G0289141, DDB_G0286613, adprt1A PMID:24129923
- adprt3 (NAD+ ADP-ribosyltransferase): acts upstream of or within, IGI with DDB_G0289141, DDB_G0286613, adprt1B, adprt1A PMID:24129923
- adprt4 (BRCT domain-containing protein): acts upstream of or within, IGI with adprt3, DDB_G0289141, DDB_G0286613, adprt1B PMID:24129923
- DDB_G0286613 (14-3-3 family protein): acts upstream of or within, IGI with adprt3, DDB_G0289141, adprt1B, adprt1A PMID:24129923
- DDB_G0289141 (BRCT domain-containing protein): acts upstream of or within, IGI with adprt3, DDB_G0286613, adprt1B, adprt1A PMID:24129923
- pARTf (WWE domain-containing protein): acts upstream of or within, IGI with adprt3, DDB_G0289141, DDB_G0286613, adprt1B PMID:24129923
- pARTg (Appr-1-p processing domain-containing protein): acts upstream of or within, IGI with adprt3, DDB_G0289141, DDB_G0286613, adprt1B PMID:24129923

GO term: hydrogen peroxide-mediated programmed cell death
Programmed cell death induced by hydrogen peroxide. Programmed cell death is the cell death resulting from activation of endogenous cellular processes.
Identifier: GO:0010421
Synonyms: programmed cell death in response to hydrogen peroxide
Parent terms: is a programmed cell death in response to reactive oxygen species
